Organism: Homo sapiens
Source: Enrichr library Elsevier Pathway Collection
Set type: genes taking part in a curated pathway
Resource: http://www.transgene.ru/disease-pathways/

Genes (50):
- AXIN1 (axin 1)
- CTNNB1 (catenin beta 1)
- CXCL12 (C-X-C motif chemokine ligand 12)
- CXCL8 (C-X-C motif chemokine ligand 8)
- DVL1P1 (dishevelled segment polarity protein 1 pseudogene 1)
- E2F1 (E2F transcription factor 1)
- FOS (Fos proto-oncogene, AP-1 transcription factor subunit)
- FRAT1 (FRAT regulator of Wnt signaling pathway 1)
- FZD5 (frizzled class receptor 5)
- GSK3B (glycogen synthase kinase 3 beta)
- IL15 (interleukin 15)
- IL17A (interleukin 17A)
- IL17F (interleukin 17F)
- IL17RA (interleukin 17 receptor A)
- IL17RC (interleukin 17 receptor C)
- IL1B (interleukin 1 beta)
- IL1R1 (interleukin 1 receptor type 1)
- IL1RAP (interleukin 1 receptor accessory protein)
- IL6 (interleukin 6)
- IRAK1 (interleukin 1 receptor associated kinase 1)
- IRAK4 (interleukin 1 receptor associated kinase 4)
- JUN (Jun proto-oncogene, AP-1 transcription factor subunit)
- MAP2K3 (mitogen-activated protein kinase kinase 3)
- MAP2K4 (mitogen-activated protein kinase kinase 4)
- MAP2K6 (mitogen-activated protein kinase kinase 6)
- MAP2K7 (mitogen-activated protein kinase kinase 7)
- MAP3K1 (mitogen-activated protein kinase kinase kinase 1)
- MAP3K14 (mitogen-activated protein kinase kinase kinase 14)
- MAP3K5 (mitogen-activated protein kinase kinase kinase 5)
- MAP3K7 (mitogen-activated protein kinase kinase kinase 7)
- MAPK14 (mitogen-activated protein kinase 14)
- MAPK8 (mitogen-activated protein kinase 8)
- MAPK9 (mitogen-activated protein kinase 9)
- MMP1 (matrix metallopeptidase 1)
- MMP3 (matrix metallopeptidase 3)
- MMP9 (matrix metallopeptidase 9)
- MYC (MYC proto-oncogene, bHLH transcription factor)
- MYD88 (MYD88 innate immune signal transduction adaptor)
- NFKBIA (NFKB inhibitor alpha)
- RAC1 (Rac family small GTPase 1)
- TNF (tumor necrosis factor)
- TNFRSF1A (TNF receptor superfamily member 1A)
- TNFRSF1B (TNF receptor superfamily member 1B)
- TNFSF11 (TNF superfamily member 11)
- TRADD (TNFRSF1A associated via death domain)
- TRAF2 (TNF receptor associated factor 2)
- TRAF3IP2 (TRAF3 interacting protein 2)
- TRAF6 (TNF receptor associated factor 6)
- VEGFA (vascular endothelial growth factor A)
- WNT5A (Wnt family member 5A)

Gene set: Synovial Fibroblast Activation in Psoriatic Arthritis
